# four-way junction DNA binding

Organism: Xenopus tropicalis
Source: Gene Ontology annotations
Aspect: molecular function
Evidence codes: IBA biological aspect of ancestor; IEA electronic annotation

Binding to a DNA segment containing four-way junctions, also known as Holliday junctions, a structure where two DNA double strands are held together by reciprocal exchange of two of the four strands, one strand each from the two original helices.

Genes annotated directly (3):
- fancm (FA complementation group M): enables, IBA
- gen1 (GEN1, Holliday junction 5' flap endonuclease): enables, IEA; IBA
- LOC116411078 (flap endonuclease GEN homolog 1-like): enables, IBA

Genes annotated directly: contributes to, IBA (4):
rad51c rad51d xrcc2 xrcc3

Identifier: GO:0000400
Synonyms: Holliday junction binding
Parent terms: is a DNA secondary structure binding
